Organism: Mus musculus
Source: miEAA, GO Annotations indirect mature

microRNAs (21):
- mmu-miR-142a-5p
- mmu-miR-3071-5p
- mmu-miR-17-5p
- mmu-miR-340-5p
- mmu-miR-301b-3p
- mmu-miR-1970
- mmu-miR-26a-5p
- mmu-miR-466i-5p
- mmu-miR-125b-2-3p
- mmu-miR-599
- mmu-miR-335-3p
- mmu-miR-9-5p
- mmu-miR-743b-3p
- mmu-miR-694
- mmu-miR-466k
- mmu-miR-7b-5p
- mmu-miR-466d-5p
- mmu-miR-466l-5p
- mmu-miR-125a-5p
- mmu-miR-668-3p
- mmu-miR-743a-3p

microRNA set: regulation of protein autophosphorylation (GO:0031952)
